Organism: Mus musculus
Source: miEAA, NPInter mature

microRNAs (6):
mmu-miR-323-3p, mmu-miR-329-3p, mmu-miR-489-3p, mmu-miR-377-3p, mmu-miR-33-5p, mmu-miR-362-5p

microRNA set: NONMMUG010240
